barbed-end actin filament uncapping
Dictyostelium discoideum, Gene Ontology annotations

The removal of capping protein from the barbed (or plus) end of actin filaments to free the ends for addition, exchange or removal of further actin subunits.

Identifier: GO:0051638
Synonyms: barbed end actin filament uncapping; barbed end F-actin uncapping; barbed-end F-actin uncapping; plus end actin filament uncapping; plus end F-actin uncapping; plus-end actin filament uncapping
Parent terms: is a actin filament uncapping
Aspect: biological process
Evidence codes: IDA direct assay

Genes annotated directly (1):
- forH (actin binding protein): involved in, IDA PMID:15908944; IDA PMID:16675552
